decreased size of the brain
Xenopus tropicalis, Xenbase phenotype annotations

An abnormal reduction in the size of the brain.

Identifier: XPO:0103323
Synonyms: abnormally small brain

Genes whose perturbation gives this phenotype (1):
- smc5 (structural maintenance of chromosomes 5): CRISPR PMID:38203602
